Disease: premature ovarian failure 3
Species: Homo sapiens
Database: GenCC gene-disease validity submissions
Identifier: MONDO:0012169

Genes (1):
- FOXL2 (forkhead box L2): limited (unknown, Labcorp Genetics (formerly Invitae)) PMID:12149404 PMID:19429596
